Gene set: 18794103-Table3
Species: Homo sapiens
Database: Harmonizome dataset GeneSigDB Published Gene Signatures
Study: PMID:18794103
Link: http://genesigdb.org/genesigdb/signaturedetail.jsp?signatureId=18794103-Table3
Set type: PubMedID
Association: gene-PubMedID associations by PubMedID of publication reporting gene signature
Measurement: association by data aggregation

Genes (20):
- EIF2AK2 (eukaryotic translation initiation factor 2 alpha kinase 2)
- FAS (Fas cell surface death receptor)
- GCH1 (GTP cyclohydrolase 1)
- IFI44 (interferon induced protein 44)
- IFIT3 (interferon induced protein with tetratricopeptide repeats 3)
- IRF7 (interferon regulatory factor 7)
- ISG20 (interferon stimulated exonuclease gene 20)
- LGALS3BP (galectin 3 binding protein)
- MT1E (metallothionein 1E)
- MT1H (metallothionein 1H)
- NFIL3 (nuclear factor, interleukin 3 regulated)
- OASL (2'-5'-oligoadenylate synthetase like)
- PARP12 (poly(ADP-ribose) polymerase family member 12)
- PML (PML nuclear body scaffold)
- SHFL (shiftless antiviral inhibitor of ribosomal frameshifting)
- SPTLC2 (serine palmitoyltransferase long chain base subunit 2)
- TAP1 (transporter 1, ATP binding cassette subfamily B member)
- TREX1 (three prime repair exonuclease 1)
- USP18 (ubiquitin specific peptidase 18)
- ZCCHC2 (zinc finger CCHC-type containing 2)
